Pathway: altered retinoid cycle metabolic pathway
Species: Homo sapiens
Database: Rat Genome Database Pathway Ontology annotations
Description: Alteration in the retinoid cycle, or the visual cycle, have been associated with retinitis pigmentosa and a few other forms of photoreceptor degeneration.
Identifier: PW:0001498
Parent terms: is a retinoid cycle metabolic pathway; is a altered retinoid metabolic pathway
Evidence codes: TAS traceable author statement

Genes annotated directly (6):
- RBP3 (retinol binding protein 3): TAS PMID:20212494
- RDH12 (retinol dehydrogenase 12): TAS PMID:20212494
- ABCA4 (ATP binding cassette subfamily A member 4): TAS PMID:20212494
- RPE65 (retinoid isomerohydrolase RPE65): TAS PMID:20212494
- LRAT (lecithin retinol acyltransferase): TAS PMID:20212494
- RLBP1 (retinaldehyde binding protein 1): TAS PMID:20212494
